# Uncharacterized-9 iModulon

Organism: Pseudomonas aeruginosa PAO1
Source: iModulonDB, dataset precise411
Method: independent component analysis of an RNA expression compendium
Expression variance explained: 0.99%

Member genes:
- PA0041a: transposase [Replication, recombination and repair]
- PA0200: hypothetical protein [Function unknown]
- PA0295: polyamine binding protein [Amino acid transport and metabolism]
- nirS (PA0519): nitrite reductase [Energy production and conversion]
- PA0526: hypothetical protein
- dnr (PA0527): transcriptional regulator Dnr [Transcription]
- PA0545: hypothetical protein [Inorganic ion transport and metabolism]
- ackA (PA0836): acetate kinase [Nucleotide transport and metabolism]
- pdxH (PA1049): pyridoxine/pyridoxamine 5'-phosphate oxidase [Coenzyme transport and metabolism]
- PA1076: hypothetical protein [Function unknown]
- PA1196: transcriptional regulator [Transcription]
- PA1414: hypothetical protein
- PA1429: cation-transporting P-type ATPase [Inorganic ion transport and metabolism]
- hemN (PA1546): oxygen-independent coproporphyrinogen-III oxidase [Coenzyme transport and metabolism]
- ccoN2 (PA1557): cbb3-type cytochrome C oxidase subunit I [Energy production and conversion]
- aer (PA1561): aerotaxis receptor Aer [Cell motility]
- PA1604: hypothetical protein [Amino acid transport and metabolism]
- PA1647: sulfate transporter [Intracellular trafficking, secretion, and vesicular transport]
- PA1673: bacteriohemerythrin [Energy production and conversion]
- PA1746: hypothetical protein [Function unknown]
- PA1789: hypothetical protein [Signal transduction mechanisms]
- PA2119: alcohol dehydrogenase [Amino acid transport and metabolism]
- PA2127: hypothetical protein [Function unknown]
- PA2136: hypothetical protein
- PA2500: major facilitator superfamily transporter [Inorganic ion transport and metabolism]
- PA2501: hypothetical protein
- ppyR (PA2663): psl and pyoverdine operon regulator PpyR
- PA2753: hypothetical protein [Function unknown]
- PA2754: hypothetical protein [Signal transduction mechanisms]
- PA2867: chemotaxis transducer [Cell motility]
- PA3018: hypothetical protein
- PA3278: hypothetical protein
- PA3309: hypothetical protein [Signal transduction mechanisms]
- rfaD (PA3337): ADP-L-glycero-D-mannoheptose-6-epimerase [Carbohydrate transport and metabolism]
- PA3458: transcriptional regulator [Transcription]
- PA3465: hypothetical protein [Amino acid transport and metabolism]
- PA3572: hypothetical protein
- PA3613: hypothetical protein [Carbohydrate transport and metabolism]
- PA3614: hypothetical protein [Translation, ribosomal structure and biogenesis]
- iscR (PA3815): HTH-type transcriptional regulator [Transcription]
- PA3839: sodium:sulfate symporter [Inorganic ion transport and metabolism]
- narK1 (PA3877): nitrite extrusion protein 1 [Inorganic ion transport and metabolism]
- narL (PA3879): transcriptional regulator NarL [Signal transduction mechanisms]
- PA3880: hypothetical protein [Function unknown]
- PA3913: protease [Post-translational modification, protein turnover,and chaperones]
- oprG (PA4067): outer membrane protein OprG [Cell wall/membrane/envelope biogenesis]
- PA4328: hypothetical protein [Signal transduction mechanisms]
- PA4348: hypothetical protein [Energy production and conversion]
- PA4352: hypothetical protein [Signal transduction mechanisms]
- PA4358: ferrous iron transporter B [Inorganic ion transport and metabolism]
- PA4359: ferrous iron transporter A [Inorganic ion transport and metabolism]
- PA4471: hypothetical protein [Function unknown]
- PA4571: cytochrome C [Energy production and conversion]
- PA4577: hypothetical protein [Signal transduction mechanisms]
- ccpR (PA4587): cytochrome C551 peroxidase [Energy production and conversion]
- esrC (PA4596): transcriptional regulator [Transcription]
- PA4610: hypothetical protein [Function unknown]
- PA4611: hypothetical protein [Function unknown]
- PA4918: hypothetical protein [Secondary metabolites biosynthesis, transport, and catabolism]
- PA5027: hypothetical protein [Signal transduction mechanisms]
- arcD (PA5170): arginine/ornithine antiporter [Amino acid transport and metabolism]
- PA5207: phosphate transporter [Inorganic ion transport and metabolism]
- PA5208: hypothetical protein [Inorganic ion transport and metabolism]
- PA5231: ABC transporter ATP-binding protein/permease [Defense mechanisms]
- PA5232: hypothetical protein [Cell wall/membrane/envelope biogenesis]
- dadA (PA5304): D-amino acid dehydrogenase small subunit [Amino acid transport and metabolism]
- adhA (PA5427): alcohol dehydrogenase [Function unknown]
- PA5440: peptidase [Post-translational modification, protein turnover,and chaperones]
- PA5475: hypothetical protein [Transcription]
- PA5494: hypothetical protein [Function unknown]

Category: Uncharacterized
